# PASK human kinase ARCHS4 coexpression

Organism: Homo sapiens
Source: Enrichr library ARCHS4 Kinases Coexp
Set type: genes whose expression correlates most with the named gene across public RNA-seq samples
Resource: http://amp.pharm.mssm.edu/archs4

Genes (299):
ABCA7, ACAP1, ACIN1, ADCY7, AHSA2P, AKAP17A, AKNA, ANAPC2, ANO9, AP1G2, ARHGAP30, ARHGAP4, ARHGAP45, ARHGEF1, ARHGEF18, ARID1A, ARID5A, ASXL1, ATP2A3, ATXN2L, BAZ2A, BCL2, BICDL1, BLK, BTG1,
BTLA, BTN3A3, CACNA1I, CARD11, CARMIL2, CCDC88B, CCDC88C, CCR7, CD247, CD27, CD28, CD37, CD3D, CD3E, CD48, CD52, CD53, CD6, CD7, CDC42SE1, CHD3, CHMP7, CLASRP, CLEC2D, CORO1A,
CPA5, CPSF1, CPSF7, CRIP1, CSK, CTB-133G6.1, CTD-2207O23.3, CTD-2561J22.1, CUL9, CXCR5, CYBC1, CYTH1, CYTIP, DAZAP1, DDX11, DDX17, DDX39B, DEF6, DENND1C, DENND2D, DENND4B, DGKA, DNAH1, DOCK2, EDC4,
EEF1D, EEIG1, EML3, ETS1, EVL, FAM193B, FAM53B, FAM78A, FCMR, FGD3, FLT3LG, FMNL1, FNBP1, FOXP3, FUS, FYN, GGA2, GGA3, GIGYF1, GIMAP1, GIMAP1-GIMAP5, GIMAP5, GIMAP6, GIMAP7, GMIP,
GOLGA8A, GOLGA8B, GPR15, GPR174, GPSM3, GRAP, GRAPL, GRK2, GRK6, GTPBP1, GVINP1, GZMK, HAPLN3, HCFC1, HCLS1, HDAC1, HLA-A, HLA-B, HLA-E, HNRNPL, HNRNPUL1, ICOS, IGLV7-46, IKZF1, IKZF3,
IL16, IL21R, IL27RA, IL7R, ILF3, INPP5D, INPP5E, IRF3, IRF4, ISG20, ITGAL, ITK, JADE2, JAK3, JMJD7-PLA2G4B, JUNB, KCNA3, KDM2A, KLF13, KLF2, KLHDC4, KMT2B, KMT2D, LAT, LCK,
LDLRAP1, LEF1, LENG8, LIG1, LIMD2, LRCH4, LY75, MAP3K14, MAP4K1, MCUB, MED12, MED15, MLLT6, MOB3A, MSL3, MT1DP, MYO1G, NBEAL2, NDOR1, NFATC1, NLRC3, NLRC5, NLRP1, NOP53, NOSIP,
NSUN5P1, NUP210, OGT, P2RY10, P2RY8, PACS1, PAX5, PBX2, PBXIP1, PGGHG, PHF12, PIK3CD, PIK3IP1, PIM2, PLCG1, POLE, POM121, PPAN-P2RY11, PPP1R16B, PPP6R1, PRKCH, PRKD2, PRR12, PSD4, PSTPIP1,
PTK2B, PTPRCAP, PVRIG, RASA3, RASAL3, RASGRP1, RASGRP2, RASSF5, RBL2, REXO1, RGS14, RHOH, RHOT2, RNF166, RNF44, RP11-1006G14.3, RP11-1094M14.8, RP11-23J18.1, RP11-416L21.2, RP11-564A8.8, RP11-705C15.2, RUNX3, S1PR1, SAP25, SASH3,
SEMA4D, SEPTIN1, SEPTIN6, SEPTIN9, SETD1A, SETD1B, SF1, SF3A1, SFI1, SH3BP1, SIGIRR, SLC7A6, SNRNP70, SPOCK2, SRCAP, SRRM2, STAT5B, STK4, SUGP2, SUN2, SYMPK, SYNGAP1, SYTL1, SYVN1, TACC3,
TBC1D10C, TCF20, TCF3, TCF7, TECPR1, TEPSIN, TLE5, TMC6, TMC8, TMEM63A, TNFRSF14, TNFRSF8, TRABD, TRAC, TRADD, TRAF3IP3, TRAPPC10, TRAV13-2, TRAV20, TRAV23DV6, TRAV36DV7, TRAV38-2DV8, TRAV41, TRBC1, TRBC2,
TRBJ1-1, TRBV10-3, TRBV15, TRBV24-1, TRBV3-1, TRBV30, TRBV5-1, TRBV5-4, TRBV5-6, TRBV7-8, TRRAP, TUBGCP6, TYK2, UBASH3A, UBTF, USP36, WASH5P, WIPF1, ZAP70, ZMIZ2, ZNF276, ZNF831, ZNF862, ZNF890P
